presynapse organization
Mus musculus, Gene Ontology annotations

A process that is carried out at the cellular level which results in the assembly, arrangement of constituent parts, or disassembly of a presynapse.

Identifier: GO:0099172
Synonyms: presynapse development; presynapse organisation
Parent terms: is a cellular component organization; part of synapse organization
Child terms with annotated genes: terminal button organization (5); presynapse assembly (21); presynaptic cytoskeleton organization (8)
Aspect: biological process
Evidence codes: IEA electronic annotation; IGI genetic interaction

Genes annotated directly (4):
- C5ar1 (complement component 5a receptor 1): involved in, IGI with UniProtKB:P05067 (occurs in hippocampal formation) PMID:19561098
- Map1a (microtubule-associated protein 1 A): involved in, IEA
- Pclo (piccolo (presynaptic cytomatrix protein)): involved in, IEA
- Ppfia2 (protein tyrosine phosphatase, receptor type, f polypeptide (PTPRF), interacting protein (liprin), alpha 2): involved in, IEA

Further genes annotated to more specific terms (30):
Arhgef7 Bsn Cadm1 Cap2 Chd4 Clasp2 Cntn5 Daam1 Dvl1 Efnb1 Efnb2 Fzd5 Il1rapl1 Lrp4 Mdga1 Nlgn1 Nlgn2 Nlgn3 Nlgn4l Nrxn1 Pcdh17 Pfn2 Pls3 Pten Ptprd
Ptprs Sdcbp Slitrk3 Snapin Tln2
